Organism: Homo sapiens
Source: Enrichr library Rummagene kinases
Set type: gene sets mined from supplementary tables of open-access papers
Resource: https://rummagene.com/

Genes (49):
- MAP3K2 (mitogen-activated protein kinase kinase kinase 2)
- NUP214 (nucleoporin 214)
- LITAF (lipopolysaccharide induced TNF factor)
- KIF1B (kinesin family member 1B)
- IQSEC1 (IQ motif and Sec7 domain ArfGEF 1)
- ITPK1 (inositol-tetrakisphosphate 1-kinase)
- FNDC3B (fibronectin type III domain containing 3B)
- MME (membrane metalloendopeptidase)
- DCP2 (decapping mRNA 2)
- CCNJL (cyclin J like)
- MSL1 (MSL complex subunit 1)
- HSDL2 (hydroxysteroid dehydrogenase like 2)
- RUSF1 (RUS family member 1)
- GAB2 (GRB2 associated binding protein 2)
- MAP3K5 (mitogen-activated protein kinase kinase kinase 5)
- EXTL3 (exostosin like glycosyltransferase 3)
- NLRP12 (NLR family pyrin domain containing 12)
- KDM6B (lysine demethylase 6B)
- NSMCE4A (NSE4A component of SMC5/6 complex)
- DYSF (dysferlin)
- GMIP (GEM interacting protein)
- MAST3 (microtubule associated serine/threonine kinase 3)
- MYO9B (myosin IXB)
- MED13L (mediator complex subunit 13L)
- LYN (LYN proto-oncogene, Src family tyrosine kinase)
- MYO1F (myosin IF)
- NADK (NAD kinase)
- CANT1 (calcium activated nucleotidase 1)
- FCGRT (Fc gamma receptor and transporter)
- MTF1 (metal regulatory transcription factor 1)
- MBOAT7 (membrane bound acylglycerophosphatidylinositol O-acyltransferase MBOAT7)
- CPSF4 (cleavage and polyadenylation specific factor 4)
- LYST (lysosomal trafficking regulator)
- CBL (Cbl proto-oncogene)
- MAP3K11 (mitogen-activated protein kinase kinase kinase 11)
- HCK (HCK proto-oncogene, Src family tyrosine kinase)
- GLT1D1 (glycosyltransferase 1 domain containing 1)
- C5AR1 (complement C5a receptor 1)
- IQGAP1 (IQ motif containing GTPase activating protein 1)
- CUX1 (cut like homeobox 1)
- CPPED1 (calcineurin like phosphoesterase domain containing 1)
- MXD1 (MAX dimerization protein 1)
- GAB4 (GRB2 associated binding protein family member 4)
- IL17RA (interleukin 17 receptor A)
- LAT2 (linker for activation of T cells family member 2)
- GNB2 (G protein subunit beta 2)
- MAP2K4 (mitogen-activated protein kinase kinase 4)
- MEFV (MEFV innate immunity regulator, pyrin)
- KIAA0513 (KIAA0513)

Gene list: PMC9510835-Table 2.docx-2-PAK1 PAK1
Study: PMC9510835
